Analbuminemia
Rattus norvegicus, Rat Genome Database disease ontology annotations

A rare autosomal recessive disorder manifested by the presence of a very low amount of circulating serum albumin.

Identifier: DOID:9000568
Synonyms: ANALBA
Parent terms: is a Hypoalbuminemia
Evidence codes: ISO sequence orthology

Genes annotated directly (2):
- Nup107 (nucleoporin 107): ISO from ClinVar PMID:25741868
- Alb (albumin): ISO from OMIM; ISO from ClinVar PMID:12028999
